Transcription factor: NFIA (nuclear factor I A)
Species: Homo sapiens
Database: ChEA3 tissue library, heart
Content: genes co-expressed with the factor in samples of this tissue

Co-expressed genes (300):
ABCC9, NR3C2, NHLRC2, RNF180, LNPEP, N4BP2L2, PPARGC1B, PLD1, NFIB, ZBTB20, ASH1L, LPP, FRY, MTUS1, AKAP6, PDZD2, RASAL2, SMARCA2, ZC3H12C, NCOA2, SFMBT2, VPS13D, PPARA, ANK2, FILIP1,
TCP11L2, ZYG11B, ATP8A1, GPR155, ZBTB25, UBR3, SIDT1, PHC3, INSR, LDLRAD4, ZNF680, PRKAA2, BRD10, OPHN1, GLIPR1L2, VWA8, TNRC6B, TRMT9B, FGD4, C3orf70, PAG1, DMD, CPEB3, PURA, ARMC2,
SAMD4A, MINDY2, HECW2, MYLK3, BMPR2, MGAT4A, DNAAF9, SPG11, ZNF91, AL354822.1, ZNF780B, FBXW7, SGCD, ACACB, C6orf163, ARHGEF12, SPTBN1, WNK1, SLC16A7, NLRC3, MITF, HIPK3, KIF1B, RNF150, ZNF106,
TMOD2, SAR1B, PTGR3, MPV17L, ABCA10, ABLIM1, PKD1L1, SETDB2, TNS1, AR, EBF1, PLCL1, LRRC57, MPDZ, SFMBT1, ZNF585B, HERC1, PHACTR1, CCSER2, GVINP1, ASB11, CFLAR, LONRF2, NDUFS1, PCNX1,
FCHO2, ZZEF1, AGO3, TBC1D4, APPL1, USF3, COL15A1, DPY19L2P1, LCLAT1, RALGAPA2, EBF2, KLHL24, DENND1B, USP13, AFF1, THSD4, KCNA2, KATNAL1, PDE3A, ST8SIA6, PTPRM, IGF1, ZNF562, DDX60L, SORBS1,
UPB1, ZNF41, GSAP, HIPK2, PPFIBP1, CLK4, ZEB2, DPP8, RBMS3, LYRM7, CACNA1C, DPY19L2, SYNE2, PDE12, ABCA5, SOS2, PGR, CIPC, AK3P3, VPS8, TRPM7, PARP14, NNT, ARFGEF2, AAK1,
FEM1C, PCDHGA6, GAS7, GFOD1, PRXL2C, TACC1, FNIP1, TSHZ1, AKAP9, ZC3H11D, PAIP2B, CLIC5, MTMR10, DYRK1A, KANK1, NAPG, TMEM212, EXOC6B, RP11-709A23.2, PDE8A, SPHKAP, PPP1R12B, PCBD2, RP11-849F2.7, SATB1,
MTMR9, KPNA4, PPM1K, TACC2, ZNF619, PCDHGB8P, ICA1L, TMX4, CH17-472G23.4, MKLN1, NIBAN1, ATE1, TMEM67, BICRAL, GOLGA4, GHR, ITGA1, AKAP19, ZNF559, SENP7, AC013461.1, OPA1, SZT2, ARHGAP5, PDE4D,
RAPGEF2, PPP2R3A, SVIL, KLRD1, GK5, MGAT5, TMEM170B, PPP2R5C, UBN2, RICTOR, CEP112, KLHL31, MSI2, DDX60, AMD1P3, CYP4V2, PDE1C, RASSF9, STK3, DDX10P1, ZSCAN30, CYSLTR2, MYO9A, TCF4, PIK3R1,
NCOA1, ZDHHC15, ZNF546, DST, RBFOX1, PDLIM5, KIF21A, ABCA6, KMT2E, OSBPL1A, PCDHGA2, NEBL, RAPGEF4, PTPDC1, IGSF9B, MTR, PPARGC1A, CDH19, KMT2C, ADGRF5, PEAK1, STK33, B3GALT2, CTNNA3, HTN3,
HECTD1, FBXO3, ZNF26, AFG1L, PCDHGA8, PCDHGA5, SCN7A, B3GALNT1P1, USP46, AGTPBP1, RRAGD, RALGAPA1, RBL2, CNOT6L, TARS3, CEP85L, RP11-211A18.2, GARNL3, PLEKHA3, DIPK2B, SORBS2, RNF144A, ZNF283, APOOL, SPARCL1,
FBXO40, ARPIN, SLK, TENT5A, TGFBR3, CPEB4, SNX13, PREX2, AKAP11, DNHD1, ZFP3, RP11-536C10.3, SIK2, TRAK2, FBXL17, CD36, CCDC68, KRABD2, RAPGEF5, ADGRB3, KLHL3, LAMA2, PCGF5, SECISBP2L, OLFML2A
